Organism: Mus musculus
Source: Alliance of Genome Resources curated wild-type expression
Aspect: anatomical structure

Genes expressed here (9):
- Tet1 (tet methylcytosine dioxygenase 1): (TS28, RNA in situ) PMID:23920106; (TS25, RNA in situ) PMID:23920106
- Mbd4 (methyl-CpG binding domain protein 4): (TS25, RNA in situ) PMID:23920106
- Tet2 (tet methylcytosine dioxygenase 2): (TS25, RNA in situ) PMID:23920106; (TS28, RNA in situ) PMID:23920106
- Dnmt3b (DNA methyltransferase 3B): (TS25, RNA in situ) PMID:23920106
- Mlh1 (mutL homolog 1): (TS25, RNA in situ) PMID:23920106; (TS28, RNA in situ) PMID:23920106
- Dnmt3a (DNA methyltransferase 3A): (TS25, RNA in situ) PMID:23920106
- Acta2 (actin alpha 2, smooth muscle, aorta): (TS25, RNA in situ) PMID:21905163
- Pms2 (PMS1 homolog2, mismatch repair system component): (TS28, RNA in situ) PMID:23920106; (TS25, RNA in situ) PMID:23920106
- Tdg (thymine DNA glycosylase): (TS28, RNA in situ) PMID:23920106

Further genes annotated to more specific terms (28):
Wnt5a, Twist1, Ptk2, Wt1, Rspo1, Wnt16, Zeb2, Ilf3, Snai2, Jag1, Dnmt1, Pdgfrb, Pelo, Wnt5b, Actg2, Itga4, Wnt9a, Axin2, Ets1, Kdm1a, Rgs5, Twist2, Snai1, Sulf2, Rac1,
Rspo2, Rspo4, Fzd7

Structure: muscularis mucosa of pelvic urethra of male
The muscularis mucosa of pelvic urethra of male (mmplur) (TS:25-TS:28) is a thin, discontinuous layer comprised of wisps of smooth muscle, located between the lamina propria and the submucosa. Expresses markers of smooth muscle including ACTA2-protein and smooth muscle alpha actin (Acta2), desmin and actin.
Identifier: EMAPA:36126
Parent terms: part of mesenchymal layer of pelvic urethra of male
Child terms with annotated genes: muscularis mucosa of ventral pelvic urethra of male (30); muscularis mucosa of dorsal pelvic urethra of male (30)
